Organism: Homo sapiens
Source: Gene Ontology annotations
Aspect: biological process
Evidence codes: IBA biological aspect of ancestor; IEA electronic annotation; ISS sequence or structural similarity

Genes annotated directly (10):
- PAX2 (paired box 2): involved in, ISS
- PAX8 (paired box 8): involved in, ISS; IEA
- NKX3-1 (NK3 homeobox 1): involved in, IEA
- LHX1 (LIM homeobox 1): involved in, ISS
- EPHB3 (EPH receptor B3): involved in, ISS; IEA
- FOXB1 (forkhead box B1): involved in, IEA
- OSR1 (odd-skipped related transcription factor 1): involved in, ISS; IBA; IEA
- SRD5A1 (steroid 5 alpha-reductase 1): involved in, IEA
- EPHB2 (EPH receptor B2): involved in, ISS; IEA
- OSR2 (odd-skipped related transciption factor 2): involved in, IBA

Further genes annotated to more specific terms (18):
- HOXA13 (homeobox A13)
- PSAP (prosaposin)
- HOXB13 (homeobox B13)
- MMP2 (matrix metallopeptidase 2)
- SHH (sonic hedgehog signaling molecule)
- ALOX15B (arachidonate 15-lipoxygenase type B)
- HOXA11 (homeobox A11)
- HOXD13 (homeobox D13)
- SMARCC1 (SWI/SNF related BAF chromatin remodeling complex subunit C1)
- CRIP1 (cysteine rich protein 1)
- WNT11 (Wnt family member 11)
- FGFR2 (fibroblast growth factor receptor 2)
- GLI1 (GLI family zinc finger 1)
- HOXA9 (homeobox A9)
- HOXA10 (homeobox A10)
- PTCH1 (patched 1)
- SOX9 (SRY-box transcription factor 9)
- RARA (retinoic acid receptor alpha)

GO term: urogenital system development
The process whose specific outcome is the progression of the urogenital system over time, from its formation to the mature structure.
Identifier: GO:0001655
Parent terms: is a system development; is a animal gross anatomical part developmental process
Child terms with annotated genes: prostate gland development (18); cloaca development (1)
